Organism: Mus musculus
Source: Gene Ontology annotations
Aspect: biological process
Evidence codes: IBA biological aspect of ancestor; IDA direct assay; IMP mutant phenotype

Genes annotated directly (4):
- Atp2b2 (ATPase, Ca++ transporting, plasma membrane 2): acts upstream of or within, IMP PMID:9668038
- Otol1 (otolin 1): involved in, IDA PMID:21655225; IDA PMID:24748133; IDA PMID:29076638
- Oc90 (otoconin 90): involved in, IDA PMID:21655225; IDA PMID:24748133
- Otop1 (otopetrin 1): involved in, IBA

Further genes annotated to more specific terms (1):
Atg4b

GO term: otolith mineralization
The precipitation of specific crystal forms of calcium carbonate with extracellular matrix proteins in the otolith organs of the vertebrate inner ear.
Identifier: GO:0045299
Parent terms: is a biomineral tissue development; is a animal gross anatomical part developmental process; part of otolith development
Child terms with annotated genes: otolith mineralization completed early in development (1)
